microRNA set: AUUAUUA
Species: Gallus gallus
Database: miEAA, miRBase Seed family mature

microRNAs (1):
gga-miR-126-5p
